Bisoprolol
Homo sapiens, Harmonizome dataset CTD Gene-Chemical Interactions

A secondary amine that has formula C18H31NO4. (Chemical Entities of Biological Interest Ontology, CHEBI_3127)

Link: http://ctdbase.org/detail.go?type=chem&acc=D017298
Set type: chemical
Association: gene-chemical associations by manual literature curation
Measurement: association by literature curation

Genes (14):
- CCL2 (C-C motif chemokine ligand 2)
- PRKCA (protein kinase C alpha)
- IL6 (interleukin 6)
- INS (insulin)
- ADRB1 (adrenoceptor beta 1)
- IL10 (interleukin 10)
- ABCB1 (ATP binding cassette subfamily B member 1)
- ADRB2 (adrenoceptor beta 2)
- SLC22A1 (solute carrier family 22 member 1)
- SLC22A2 (solute carrier family 22 member 2)
- IL1B (interleukin 1 beta)
- TNF (tumor necrosis factor)
- ADRB3 (adrenoceptor beta 3)
- PRKCD (protein kinase C delta)
